# neuron projection morphogenesis

Organism: Sus scrofa
Source: Gene Ontology annotations
Aspect: biological process
Evidence codes: IBA biological aspect of ancestor; IEA electronic annotation

The process in which the anatomical structures of a neuron projection are generated and organized. A neuron projection is any process extending from a neural cell, such as axons or dendrites.

Genes annotated directly (2):
- NYAP2 (neuronal tyrosine-phosphorylated phosphoinositide-3-kinase adaptor 2): involved in, IEA; IBA
- NYAP1 (neuronal tyrosine phosphorylated phosphoinositide-3-kinase adaptor 1): involved in, IEA; IBA

Genes annotated directly: involved in, IEA (15):
WNT5A, BMP7, PLXNB1, KLK8, ATP9A, KIF20B, SRGAP2, TUNAR, LRRK2, TAOK2, MAP1S, TRIO, DAB2IP, PRICKLE1, VPS54

Genes annotated directly: involved in, IBA (11):
BDNF, CTTN, MYO16, NGF, NTF3, NTF4, PACSIN1, PPP1R12A, PPP1R12C, RSL1D1, SGK1

Genes annotated directly: involved in, IBA; IEA (4):
ANKRD27, CNTNAP1, DBNL, SHTN1

Further genes annotated to more specific terms (207):
A0A286ZKY5, ABITRAM, ACTB, ACTBL2, ACTE1, ACTL8, ADAM17, AFG3L2, APLP1, APLP2, APP, ARHGAP35, ARHGEF25, ARK2C, B4GALT5, B4GALT6, BOC, BRSK1, BRSK2, BTBD3, C5H12orf57, C9orf72, CCK, CDC25C, CDC42,
CDK5R1, CDK5R2, CDKL3, CELSR3, CHL1, CHN1, CHRNA7, CNTN1, CNTN4, CNTN5, CNTN6, CPNE1, CSF1R, CTNNB1, CTNND2, CXCL12, CYFIP1, CYFIP2, DAG1, DCC, DCLK1, DOCK10, DOCK7, DRAXIN, DSCAM,
DSCAML1, ECE1, EDN1, EDN2, EDNRA, EFNA1, EFNA2, EFNA3, EFNA4, EFNA5, EFNB1, EFNB2, EPHA10, EPHA4, EPHA5, EPHA6, EPHA7, EPHA8, EPHB1, EPHB2, EPHB3, EPHB6, EVL, FLRT1, FLRT3,
FOXB1, FZD3, GDNF, HMCN2, IMPACT, ISL1, ISL2, KIF5C, KIFBP, L1CAM, LAMA1, LAMA2, LAMA5, LAMB1, LAMB2, LAMB3, LAMB4, LAMC1, LAMC2, LAMC3, LGI1, LHX1, LLPH, LRP2, MAP1A,
MAP1B, MAP2, MAP6, MAPK8IP2, MEF2A, MEGF9, MYCBP2, MYOT, NCAM1, NEFH, NELL2, NEO1, NEXN, NFASC, NFIB, NPR2, NPTX1, NRCAM, NRN1, NRN1L, NRP1, NRP2, NTN1, NTN3, NTN4,
NTN5, NTNG1, NTNG2, NTRK1, OTX2, PAFAH1B1, PAPLN, PLPPR4, PLXNA1, PLXNA3, PLXNA4, PPP1R8, PTK7, PTN, PTPRM, PTPRO, PTPRV, RAB3A, RAC3, RIC1, ROBO1, ROBO2, ROBO3, RYK, SCN11A,
SDC2, SEMA3A, SEMA3B, SEMA3C, SEMA3D, SEMA3E, SEMA3F, SEMA3G, SEMA4A, SEMA4B, SEMA4C, SEMA4D, SEMA4G, SEMA5A, SEMA5B, SEMA6A, SEMA6B, SEMA7A, SHANK1, SLIT1, SLIT2, SLIT3, SLITRK1, SLITRK2, SLITRK3,
SLITRK4, SLITRK5, SLITRK6, SMO, SPAST, SPG11, SPTBN4, SSNA1, STK11, SZT2, TENM1, TENM2, TENM3, TENM4, TMEM106B, TMEM108, TRIM46, TSC22D4, TUBB3, ULK1, ULK2, UNC5B, UNC5C, UNC5D, USP33,
USP9X, VANGL2, VASP, VEGFA, WNT7A, ZDHHC17, ZNF365

Identifier: GO:0048812
Parent terms: is a plasma membrane bounded cell projection morphogenesis; part of neuron projection development
Child terms with annotated genes: axonogenesis (185); dendrite morphogenesis (20); dendritic spine morphogenesis (8); neuron projection guidance (128); neuron projection arborization (7); neuron projection extension (32)
